Gene list: PMC6855629-pone.0225186.s003.xlsx-Sheet1-DEGs Repressed By MEIS1 In Human Cell Lines MEIS1
Species: Homo sapiens
Database: Enrichr library Rummagene transcription factors
Study: PMC6855629
Set type: gene sets mined from supplementary tables of open-access papers
Resource: https://rummagene.com/

Genes (200):
ABAT ABCG1 ACTL6B ADAMTS13 ADAMTSL2 ADARB2 ADCYAP1R1 ADGRB3 ALDH6A1 AMER3 AMT ANK2 APLP1 ASIC4 ATCAY ATP1A3 ATP2B2 ATP6V1G2 ATP8A1 B3GALT1 BEX1 BEX2 CA11 CADM2 CELF3
CELF4 CHMP2A CHRM3 CNTFR CNTN1 CNTN4 CNTN5 CNTNAP4 COL23A1 COL9A3 CPE CPLX2 CTSF CUX2 DBH DGAT2 DGKI DNAJC5G DOC2A DUSP15 EBF4 EFNB3 EFS EMID1 EPHA6
EPHX2 ERBB4 ETNK2 EVC2 EYA1 FAIM2 FSD1 FUZ FXYD6 FXYD6P3 GABRB3 GDAP1L1 GNG4 GNG7 GPC2 GREB1 GRIA4 GTSF1 H2AC4 H2AC8 HDAC5 HDAC6 HGFAC HRK HSD17B6
IGFBPL1 ING4 IQSEC3 IRF6 JAKMIP3 KCNN1 KCNQ1 KCNQ2 KLHL24 LANCL1 LHX9 LMO1 LMOD1 MACROD1 MAPT MCTP1 MPPED2 MST1 MST1L MTURN MUC15 MYT1 N4BP2L1 NCAM2 NCKAP5
NECTIN3 NEUROG2 NRXN1 NRXN2 NSG1 NTN3 OBSCN OCA2 OLFM2 OPRM1 P2RX6 PAK5 PAN2 PCED1A PCMTD2 PCSK1N PDZD2 PDZD4 PEG3 PEX5L PLPPR5 PNMA2 PPM1L PPM1N PRCD
PTCHD1 PTPRC PTPRN PTPRN2 PTPRU RAB3C RAMP1 RAMP3 RBMS3 RD3 RELN RIMBP2 RIPOR3 RNF157 ROBO2 RPS18 RPS6KA6 RTBDN SCN1A SCN5A SEZ6L2 SGCZ SHISA9 SLC12A3 SLC1A1
SLC1A4 SLC22A17 SLC25A27 SLC29A4 SLC35D3 SLC37A4 SMIM45 SNAP25 SNAP91 SORCS1 SPINT2 SPSB4 SPTBN4 SRRM3 ST8SIA3 STKLD1 STXBP5L SYNPO SYTL1 TENM1 TFAP2B TFR2 THSD7A TIMP3 TLE2
TMEM129 TMEM198 TMEM266 TMEM59L TMEM74B TMTC4 TRAPPC6A TSHZ3 TSPAN2 UBXN10 UCN UNC5A UNC79 UNC80 USP11 VSTM2A WNT7A YPEL1 YPEL3 ZDHHC15 ZDHHC22 ZFYVE28 ZMAT4 ZNF423 ZSCAN18
